Transcription factor: MYCN (MYCN proto-oncogene, bHLH transcription factor)
Species: Homo sapiens
Database: ChEA3 tissue library, other lower GI
Content: genes co-expressed with the factor in samples of this tissue

Co-expressed genes (300):
OVOL1, NKX2-2, CERS6, ZNF608, XKR7, CPSF1P1, GREP1, NBPF1, CAPN3, BRINP3, ZBTB45P2, PNOC, ZNRF2P2, REP15, RP1-152L7.5, ZBTB45P1, FUT4, KHDRBS2, OR8T1P, TCP10L3, PTPRQ, NPM1P43, FOXD3, RP5-875O13.7, CTXND1,
PCBP2, MGAT2, COCH, CALR4P, CDH9, CHRNB2, LRRC37A15P, RP11-903H12.5, NFATC3, FBP2, NBPF7P, RP11-50E11.2, MALL, RP1-37E16.12, PDXDC1, MYOT, HNRNPA1P33, FOXC2, PDPK1, YTHDF3, PVALEF, FIGNL2, C3orf85, BRI3BP, DEFB131A,
RP11-77K12.5, TMEM238L, TBC1D14, BPHL, AC093724.2, CLVS2, PRIM2, RP11-1036E20.7, ENPP7P2, SEC16B, ACTN3, RP11-64D22.5, TTC6, IFNWP19, TSPEAR, RP11-368M16.7, PARG, CTXN2, BMS1P3, ADRB3, RP5-1059H15.1, NT5C1B, ENPP7P4, RP11-453E17.3, CDK5R2,
TLX1, KDM4E, AC213203.1, KCNIP2, AP002884.2, PHB1P8, MYH2, PTMAP4, UBE2L2, ZNF705EP, STRIP1, RP11-83J16.3, MYH1, HCG22, ZNF839P1, CH17-478G19.2, RP11-440I14.4, RP11-146B14.1, PFN1P9, CHRM1, VPS11, KCNJ10, KRT89P, RP11-141C7.2, FAM187B2P,
RP11-123K3.4, AC027682.1, IMPA1P1, C5orf67, MOXD2P, CYP4F23P, ENPP7P7, MAL2, MRPL35P2, SULT1A3, LRRC8B, CDRT15, RP11-403F21.4, CDH1, AP1B1P1, API5P2, RPL23AP18, PRAC2, MGAM2, AKR1C8, DCP1A, MKRN3, ACKR5, HNRNPA1P7, PAGE5,
RP11-756A22.7, PDZK1P1, CALM1, RP11-1223D19.2, RP13-726E6.2, AC010547.9, HMGN2P47, TRBV11-1, AP003419.11, RP11-586K12.13, NBPF4, CDX1, BMS1P2, SNX18P2, BMS1P7, ZBTB32, GPN1, HMGN2P28, RP11-702H23.2, CEACAM20, RP11-1280N14.3, AC007228.8, MRPS6P2, AC130709.1, VENTXP6,
SLC25A24P1, PFN1P3, ST3GAL1P1, RP11-481L19.2, RP11-141C7.5, FLVCR2, BP-2171C21.2, RP11-23J9.6, PFN1P10, HNRNPA1P17, RP11-303G3.6, OR5BK1P, AC096579.13, RP11-84A14.6, GS1-600G8.4, PGBD4P3, NLRP3P1, TRGV3, RBMY2TP, RPSAP41, ANTXRLP1, AC010642.2, MYADML2, PRSS51, RP11-885B4.2,
RP11-481L19.3, PPP1R2P1, CD99P1, RP11-505K9.4, NBPF5P, CTD-2547E10.6, ANTXRL, AC025263.3, PKD1L3, RPL23AP1, ENPP7P3, DEFB109B, RP11-690I21.3, RP11-15B24.3, CPLX3, FAM25G, TRBV27, ATXN3L, UOX, RPS9P1, UBE2L4, AC092835.2, RP11-495P10.9, HSFY2, PARGP1,
LRRC77P, CCDC179, RP11-12A20.11, RP11-69H7.2, TRGV4, GIMD1, GPR79P, TRGV1, OR8B1P, HNRNPA1P62, SLC6A21P, RP11-157L3.6, FAM27B, TMEM247, AL365273.1, RP11-403I13.4, DGAT2, FAM74A3, RP11-96C23.11, SNX18P26, DNMT3L, RP11-343C2.9, SPNS3, CCDC196, OR56B4,
RP11-403I13.9, AKR1C7P, RP1-172N19.1, CTC-250P20.2, SMIM2, HNRNPA1P9, AC073464.7, PDZK1, BMS1P21, RBMY2EP, RP11-495P10.10, RPL7P60, AP005242.1, ANO5, KRT73, RP11-345F18.1, RP11-550I24.3, XX-FW81066F1.2, RP11-508N22.9, RP3-465N24.5, AC114737.3, DEFB109D, GLUD1P6, RP11-128B16.5, SLC25A24P2,
OOSP1, RP11-382B18.5, NBPF6, NIPA2P1, HMGN2P20, SERPINA15P, RNY4P13, HCG27, RP11-576N17.3, MANEAL, RP11-474N8.9, RP11-214K3.25, CPT2, RP11-100G15.12, SMURF2P1, LILRP2, SPTLC1P1, RP11-478C6.2, RP11-741G21.1, PPP1R2, GLYATL1P1, OR10Y1P, AC090958.5, RP11-529I21.2, RP11-23J9.7,
RNF2P1, RP4-614O4.11, RP11-369J21.13, FADS2B, PFN1P4, RBBP4P2, RP11-262H14.11, LY6L, BMS1P1, ENPP7P8, RP5-937E21.8, RPS21P4, AF011889.5, CTD-2134P3.2, RP11-402G3.5, FMO2, NME2P1, OR5BT1P, MT1CP, OR5BA1P, TRGV5, FAM25A, RP11-250H24.2, ALPP, CTC-479C5.6
